Term: excretory gland
Species: Homo sapiens
Database: TISSUES (Jensen lab), knowledge channel; confidence from 1 to 5
Description: A gland that discharges its secretion through a duct opening on an internal or external surface of the body, as a lacrimal gland.
Identifier: BTO:0000431
Parent terms: is a gland
Child terms with annotated genes: tear gland (4); breast (414); kidney (1349); sweat gland (1)
Aspect: BrendaTissueOBO

Genes annotated directly: confidence 4, UniProtKB-RC (1728):
A1BG, A8K613_HUMAN, A8K9N1_HUMAN, A8MZD0_HUMAN, AAAS, AACS, AASDHPPT, ABCB8, ABCC11, ABCC4, ABHD12, ABHD12B, ABHD14B, ABI3, ABLIM1, ACACA, ACADSB, ACAT2, ACER3, ACMSD, ACOT4, ACOX2, ACP2, ACSF2, ACSM2A,
ACSM3, ACSM5, ACTB, ACTG2, ACTR1A, ACTR6, ACVR1B, ACVR2A, ACYP1, ADAM11, ADAM15, ADAR, ADK, ADM, ADM2, ADPGK, ADRA2C, AFAP1, AFG2B, AGMAT, AGPAT2, AGR2, AGRN, AGTR2, AGTRAP,
AGXT2, AHCYL1, AHNAK2, AHSG, AIF1L, AIFM1, AKAP5, AKIP1, AKR1A1, AKR1D1, ALDH18A1, ALDH4A1, ALDH7A1, ALDH8A1, AMACR, AMOTL2, AMPH, AMY2B, ANAPC13, ANAPC15, ANK3, ANKFY1, ANKRA2, ANKRD13C, ANKRD17,
ANP32A, ANTXR1, AOC1, AP2M1, AP2S1, APAF1, APBB2, APC2, APCDD1L, APLN, APOBEC3G, APOD, APRG1, AQP1, AQP2, AQP3, AQP6, AQR, ARAF, ARF1, ARG2, ARHGAP10, ARHGAP5, ARHGAP8, ARHGEF10L,
ARHGEF28, ARHGEF40, ARID4B, ARL17A, ARL17B, ARL2BP, ARL4C, ARL8A, ARMC10, ARMCX3, ARMH4, ARPC4, ARPC4-TTLL3, ARPP21, ARSD, ARSF, ARSL, ASB2, ASB3, ASPA, ASPG, ASPM, ASS1, ATAD3C, ATG16L1,
ATG4A, ATG7, ATP11B, ATP12A, ATP13A1, ATP1B1, ATP2A2, ATP2A3, ATP2C1, ATP5F1E, ATP5ME, ATP5MF, ATP5MG, ATP5PF, ATP6AP1, ATP6AP2, ATP6V0A4, ATP6V0B, ATP6V0D2, ATP6V1A, ATP6V1B1, ATP6V1B2, ATP6V1H, ATP7A, ATP8B2,
ATRAID, ATXN3, AUNIP, AURKA, AVEN, AVPR2, AZGP1, AZIN1, B3GALNT1, B3GALNT2, B5MC82_HUMAN, BACC1, BAG1, BBOX1, BBS4, BCAR3, BCL7A, BECN1, BFSP1, BHMT, BHMT2, BICDL1, BIN2, BIRC5, BIRC7,
BLTP2, BMPR2, BNIP1, BNIP3L, BOLA2, BOLA2B, BPTF, BRCA1, BRINP1, BRME1, BRMS1, BSND, BTC, BTD, BTN1A1, BTN3A3, BZW2, C11orf87, C14orf93, C1GALT1, C1orf115, C1orf198, C1orf56, C2orf15, C5orf15,
CA12, CA7, CABIN1, CALB1, CALCOCO1, CALCOCO2, CALCR, CALM1, CALM2, CALM3, CALML4, CANT1, CAP1, CAPN1, CAPZA2, CARD8, CARNS1, CARS2, CASK, CASP9, CASR, CAT, CATSPERZ, CAV2, CBR1,
CBX5, CC2D1A, CCDC107, CCDC134, CCDC14, CCM2, CCNG1, CCNI, CCNO, CCNQ, CCPG1, CCT3, CD151, CD320, CD40, CD70, CD99, CDAN1, CDC42EP1, CDCA7, CDCA8, CDCP1, CDH16, CDH6, CDK5R1,
CDK5RAP2, CDK5RAP3, CDK7, CDKN1B, CDKN2C, CEL, CELSR1, CENPS, CENPW, CEP104, CEP57, CERKL, CERS2, CFLAR, CGGBP1, CGNL1, CHAC2, CHAD, CHDH, CHEK2, CHIA, CHMP4C, CHMP5, CHMP6, CHURC1-FNTB,
CIP2A, CLCF1, CLCN5, CLCN7, CLCNKA, CLCNKB, CLDN10, CLDN15, CLDN19, CLDN7, CLDN8, CLEC3A, CLEC4E, CLIC4, CLIC5, CLK4, CLMN, CLNS1A, CLPTM1, CLTRN, CMC2, CMKLR1, CMTM4, CMYA5, CNDP2,
CNN3, CNOT11, CNOT4, CNOT8, CNPPD1, CNRIP1, COA3, COBLL1, COCH, COG7, COL18A1, COL4A3, COL4A4, COL4A5, COL4A6, COL6A1, COL9A1, COLEC11, COMMD1, COMMD4, COMMD8, COPS7A, COQ10A, COQ3, COQ8A,
COQ8B, CORO1A, COTL1, COX6B1, CPSF6, CPT1C, CRCP, CRELD1, CRHBP, CRIPT, CRIPTO, CRISPLD2, CRTAP, CRYZ, CSF1, CSN1S1, CSN2, CSN3, CSRNP1, CSTF2, CTBP2, CTC1, CTH, CTHRC1, CTNNBL1,
CTNS, CTSD, CTSF, CTSH, CTSV, CTTN, CTXN3, CUL2, CXCL16, CXCL5, CXCL8, CYB561, CYGB, CYP27A1, CYP27B1, CYP2A6, CYP2C8, CYP2C9, CYP2U1, CYP4A11, CYP4A22, CYP4F2, CYP4V2, CYP4Z1, CYREN,
CYRIA, CYRIB, CYTIP, DAO, DAZAP2, DBNL, DBT, DCAF16, DCT, DCTN5, DDAH1, DDIT4, DDX19B, DDX54, DEAF1, DEFB1, DEPDC7, DEPTOR, DFFA, DHH, DHRS12, DHRS7B, DHTKD1, DHX32, DIAPH3,
DIDO1, DIO1, DIP2C, DIPK2B, DIS3L, DISP1, DIXDC1, DKK3, DLAT, DLG4, DMRT2, DMRTA1, DMTN, DNAH6, DNAJB12, DNAJB6, DNAJC22, DNAJC25, DNASE1, DNM3, DNPH1, DOC2A, DOCK4, DOCK6, DOCK7,
DOK5, DOK7, DONSON, DPCD, DPEP1, DPH2, DPP3, DPP4, DPY19L2, DPYS, DSEL, DUSP5, DUSP6, DYNC1I2, DYNC2LI1, DYNLRB1, DYRK4, DYSF, E2F4, E2F8, EARS2, EDA, EDARADD, EDN2, EEPD1,
EFCAB7, EFHB, EFHC1, EGF, EGFL7, EGFLAM, EHBP1, EHHADH, EIF1B, EIF4E2, EIF4G2, ELAPOR2, ELF5, ELMOD1, ELOVL1, EMILIN2, ENO1, ENPEP, EPC2, EPHB1, EPHX2, EPM2A, EPN1, EPS8L2, ERG28,
ERGIC3, ERH, ERLEC1, ESCO1, ESF1, ESR1, ESR2, ESRP1, ESRRA, ESRRG, ESYT1, ETNPPL, ETV1, EVC2, EXOC2, EXOC7, EXOSC2, EYA1, EZR, F2, F2RL1, F8, F8WBD0_HUMAN, FAAH2, FABP1,
FABP3, FABP7, FADS1, FAF1, FAHD1, FAM114A1, FAM151A, FAM171A1, FAM222B, FANCG, FARS2, FASTKD1, FASTKD4, FAXC, FBH1, FBP1, FBXO11, FBXO6, FBXW2, FEM1A, FER1L6, FERRY3, FGB, FGF13, FGF9,
FGFR2, FGFR4, FGGY, FHIP1B, FKBP14, FKBP9, FLII, FLRT3, FN3K, FN3KRP, FNDC3B, FNTB, FOLR1, FOXA1, FOXI1, FOXR2, FPGT, FPR1, FRMD3, FSTL1, FSTL5, FTCD, FUT5, FUT6, FUT7,
FXR2, FXYD2, FXYD3, FXYD4, FYRD1, GAL3ST1, GAL3ST4, GALNT10, GALNT11, GALNT4, GALNT6, GALNT9, GAPDH, GAS2, GAS6, GATB, GATM, GBA2, GBF1, GC, GDE1, GDF3, GDNF, GFAP, GFER,
GFPT2, GFRA1, GGA2, GGCT, GGPS1, GGT1, GGT6, GHDC, GHITM, GHRL, GIGYF2, GIN1, GINS4, GK5, GLIPR1, GLIS2, GLRX2, GLYAT, GLYATL1, GM2A, GMPPA, GNAI2, GNL2, GNPDA2, GOLGA7,
GOLM2, GPAT3, GPATCH4, GPHN, GPR137B, GPR146, GPR157, GPR17, GPRASP2, GPRC6A, GPX1, GPX3, GRB10, GRHL3, GRHPR, GRIK4, GRINA, GRK4, GRN, GRPR, GRTP1, GRWD1, GSDMD, GSDME, GSS,
GSTK1, GTF2F2, GTF3C5, GTPBP4, GUCY1A1, GUCY1B1, GYPA, GYS1, H0YN99_HUMAN, HACL1, HAO2, HAUS4, HAVCR1, HCAR1, HCFC1, HCFC1R1, HDAC2, HDAC8, HDGFL2, HEATR6, HEG1, HEPACAM2, HERPUD2, HES1, HES4,
HGD, HHEX, HHIPL2, HHLA2, HIF3A, HIKESHI, HINT2, HKDC1, HM13, HMGA1, HMMR, HMOX2, HNF4A, HNF4G, HNMT, HNRNPA1, HOGA1, HOXD4, HOXD8, HP, HPN, HPS3, HPS6, HPSE, HPX,
HSD11B2, HSD17B11, HSPA9, HTRA2, HYAL2, HYI, ICAM1, ICE2, IDH1, IDI1, IFRD2, IFT22, IGFBP3, IGSF11, IGSF8, IL10RB, IL22RA2, IL6R, ILDR1, INSC, INSRR, INVS, IRF3, IRF5, IRS4,
IRX2, IRX2-DT, ITCH, ITGB5, ITIH5, ITPRID2, ITSN1, IYD, J3KTN4_HUMAN, JARID2, JMJD8, KALRN, KANK4, KAT14, KATNAL1, KCNE4, KCNH6, KCNIP2, KCNJ1, KCNJ10, KCNJ11, KCNJ15, KCNJ16, KCNK1, KCNK10,
KCNK3, KCNK5, KCNQ1, KCNS3, KCNV1, KCTD17, KDELR3, KDF1, KGD4, KIAA0319L, KIAA1217, KIF15, KIF22, KIF2C, KIRREL1, KISS1R, KL, KLC2, KLF15, KLHDC2, KLHDC7A, KLHL14, KLHL22, KLHL3, KLK1,
KLRC1, KMT5B, KNG1, KNSTRN, KRIT1, KRT16, KRT19, KRT33B, KRT8, KRTCAP2, KYAT1, LACRT, LAMA5, LAMP1, LARGE2, LBH, LDAF1, LDAH, LEO1, LFNG, LGALS9, LGR6, LIMS1, LIMS2, LIMS3,
LIMS4, LIN7A, LIN7B, LIPC, LITAF, LLPH, LMBR1L, LMCD1, LMF1, LMF2, LMNA, LMO2, LOXL2, LPCAT2, LRG1, LRP2, LRP6, LRRC26, LRRC8E, LRRN4, LSM14A, LSM3, LTAP1, LTF, LY6E,
LYG1, LYPD1, LYSMD3, LZIC, MAGED2, MAGEF1, MAGI3, MAIP1, MALL, MALT1, MAN1A1, MAPRE3, MARVELD1, MARVELD3, MAT2A, MAX, MBIP, MCCC1, MCCC2, MCL1, MDK, MEAK7, MED15, MED21, MEOX1,
METRN, METTL1, MFGE8, MGAT1, MGST3, MICU1, MICU2, MID2, MIMS2, MIOX, MITF, MKLN1, MLC1, MLH1, MLPH, MLST8, MMADHC, MME, MMP19, MMP21, MMP26, MMP7, MOCS1, MOGAT1, MORF4L1,
MPP7, MPPED2, MPST, MR1, MRAP2, MRM1, MRM3, MROH7, MRPL17, MRPL20, MRPL30, MRPL41, MRPL49, MRPS11, MRPS30, MRPS5, MRPS6, MS4A12, MT2A, MTA1, MTA2, MTARC1, MTCH1, MTFMT, MTFR2,
MTMR14, MTNAP1, MTPAP, MTTP, MUC15, MUC20, MUCL1, MUTYH, MYDGF, MYO15B, MYO18A, MYO1C, MYO3B, NAA60, NAALADL2, NADSYN1, NAGK, NAGPA, NAP1L2, NAPSA, NAT10, NAT14, NBPF10, NBPF12, NBPF15,
NBPF9, NCAM1, NCAPD2, NCAPH, NCK1, NCLN, NCOA7, NDRG1, NDUFA12, NDUFA2, NDUFA8, NDUFC2, NDUFS1, NDUFS5, NDUFV1, NECAB1, NECAP1, NECTIN3, NEDD4L, NEK2, NEK4, NEK6, NEMF, NEU3, NEU4,
NEURL4, NF1, NFATC3, NFE2L3, NFKBIA, NGRN, NHERF2, NME5, NMNAT3, NOAZFP, NOB1, NOD1, NOD2, NOL3, NOL7, NOL9, NONO, NOP16, NOS2, NOX4, NOX5, NOXA1, NPDC1, NPHP3, NPHP4,
NPHS2, NPL, NPR1, NPR2, NPR3, NPRL2, NR0B2, NR1H2, NR2F2, NR2F6, NR3C1, NR3C2, NRAS, NRIP1, NRP1, NRP2, NSL1, NT5C3A, NUDC, NUDCD2, NUDT1, NUDT16, NUGGC, NUPR1, NUTF2,
NVL, OASL, OAT, OAZ3, OCIAD2, OCRL, OGDHL, OPA3, OPCML, OPRD1, OPRPN, ORAI1, OSBP, OSGIN1, OSR2, OSTC, OSTF1, OTUD5, OVOL2, OXA1L, OXCT1, P2RX4, P2RX5, P2RY2, P3H4,
PAAF1, PACS1, PAFAH1B1, PAIP1, PAM, PANK4, PAQR3, PAQR5, PARD3, PARD6A, PARK7, PARM1, PARP10, PARP3, PARP6, PARP9, PARVA, PATJ, PAWR, PAX2, PAX8, PAXBP1, PC, PCBD2, PCBP2,
PCCA, PCCB, PCDHB14, PCK1, PCSK5, PCSK6, PCSK7, PCTP, PCYOX1L, PDAP1, PDE7A, PDLIM7, PDPK1, PDZK1IP1, PDZRN4, PEPD, PES1, PEX2, PEX5L, PFKL, PGA3, PGA4, PGA5, PGAM5, PGAP1,
PGAP2, PGGT1B, PGLYRP2, PGM1, PGM2, PGRMC2, PHACTR2, PHACTR3, PHB1, PIGM, PIGP, PIK3C2B, PIK3C2G, PIK3IP1, PIM1, PIP4P2, PIP5K1B, PISD, PJA1, PKD1L2, PKD2, PKHD1, PKM, PKN1, PLA2G15,
PLA2R1, PLAA, PLAGL1, PLAU, PLCD4, PLD3, PLEKHA8, PLEKHM2, PLEKHO1, PLG, PLLP, PLOD2, PLPP6, PLSCR1, PLVAP, PLXNA4, PM20D1, PMEPA1, PML, PMP22, PMPCA, PNISR, PNPLA1, PODN, PODNL1,
POLL, POLN, POLR2C, POLR2J, POLR2L, POP5, POPDC2, PORCN, POU5F1B, PPFIA2, PPFIA4, PPIL2, PPP1CA, PPP1R14C, PPP2CB, PPP2R5D, PPT2, PQBP1, PRCP, PREX2, PRICKLE3, PRKAA1, PRKCG, PRKCI, PRKD2,
PRL, PRMT2, PRMT6, PRMT9, PRODH, PROM2, PRR4, PRR5, PRRC2C, PRUNE1, PRUNE2, PSAP, PSMB5, PSMC3, PSMD13, PSME4, PSPC1, PSPH, PTCD1, PTGER1, PTGER3, PTGES, PTGR1, PTH1R, PTMS,
PTP4A2, PTPMT1, PTPN6, PTPRA, PTPRO, PTPRR, PTPRU, PUS1, PYROXD1, QARS, QPCTL, QPRT, QRSL1, QSOX1, QTMAN, RAB27A, RAB34, RAB42, RAB4B, RAB5B, RAB6A, RAB6C, RABAC1, RABEP2, RABEPK,
RABGAP1, RABL6, RAN, RANBP6, RANGAP1, RAP1A, RAPGEF3, RARRES2, RBBP6, RBBP7, RBCK1, RBM22, RBM25, RBMX, RBP5, RCAN1, RCC1, RDH12, RDH5, REXO2, RGL3, RGS3, RGS9, RGS9BP, RHBDF2,
RHCG, RHPN2, RIBC2, RILP, RILPL2, RINL, RITA1, RMND1, RNASE7, RNASEL, RND3, RNF128, RNF135, RNF186, RNF19B, RNF20, RNF216, RNF24, RNF34, RNF40, RNF7, RNF8, RNLS, RNPS1, ROPN1B,
RORA, RORC, RPA2, RPA3, RPL10, RPL14, RPL23, RPL27, RPL27A, RPL28, RPL30, RPL36, RPL36AL, RPL7, RPL8, RPLP2, RPP14, RPP30, RPS16, RPS17, RPS19BP1, RPS24, RPUSD4, RRN3, RRP1,
RTL4, RTN3, RTTN, RUBCN, RUSF1, RUVBL2, RWDD3, RXRA, S100A16, S100A2, S100A5, S1PR5, SACK1D, SAR1A, SARDH, SAV1, SC5D, SCD, SCN3A, SCNN1A, SCNN1B, SCNN1G, SCPEP1, SCRN3, SCTR,
SCYL3, SDC1, SDHC, SDR42E1, SEC14L2, SEC62, SEC63, SENP8, SEPHS1, SEPTIN1, SERF2, SERHL2, SERINC2, SERPINB5, SERPINB7, SERTAD4, SET, SF1, SF3B2, SFXN1, SGK3, SGO1, SGSH, SH3BGRL, SH3GLB1,
SHC1, SHISA4, SHISA5, SHMT1, SIGMAR1, SIK3, SIRPA, SKIL, SLAMF8, SLC10A7, SLC12A3, SLC13A1, SLC13A2, SLC13A3, SLC14A2, SLC15A2, SLC16A11, SLC16A4, SLC17A1, SLC17A3, SLC17A9, SLC1A5, SLC20A1, SLC22A11, SLC22A12,
SLC22A13, SLC22A15, SLC22A16, SLC22A2, SLC22A3, SLC22A5, SLC22A6, SLC22A7, SLC22A8, SLC22A9, SLC23A1, SLC23A2, SLC23A3, SLC24A5, SLC25A1, SLC25A36, SLC25A4, SLC26A1, SLC26A6, SLC27A2, SLC28A1, SLC28A2, SLC29A3, SLC29A4, SLC2A2,
SLC2A6, SLC2A9, SLC30A4, SLC30A8, SLC33A1, SLC34A1, SLC34A3, SLC35A5, SLC35B3, SLC35C1, SLC35E2B, SLC35F6, SLC35H1, SLC36A2, SLC38A5, SLC38A7, SLC39A1, SLC39A11, SLC39A5, SLC3A1, SLC43A3, SLC47A2, SLC4A10, SLC4A11, SLC4A4,
SLC4A7, SLC4A9, SLC52A3, SLC5A10, SLC5A2, SLC60A1, SLC60A2, SLC61A1, SLC66A1, SLC66A2, SLC6A12, SLC6A13, SLC6A14, SLC6A18, SLC6A19, SLC6A8, SLC7A10, SLC7A11, SLC7A13, SLC7A7, SLC7A8, SLC7A9, SLC9A1, SLC9A3, SLCO1B1,
SLCO1C1, SLCO3A1, SLCO4A1, SLF2, SMAD1, SMAD2, SMARCA1, SMARCAD1, SMC5, SMN1, SMN2, SMOX, SMPD4, SMS, SNAI1, SNAP47, SNAPC1, SNRPN, SNTB2, SNX10, SNX11, SNX21, SNX24, SNX29, SNX8,
SNX9, SORT1, SOX13, SP100, SPAG9, SPATA13, SPDEF, SPHK1, SPIN2B, SPMIP4, SPN, SPP1, SPR, SPTLC1, SPTSSA, SPTSSB, SREK1, SRP68, SRRT, SRXN1, ST6GALNAC2, ST7, STAP2, STARD3NL, STAT3,
STAU1, STC1, STC2, STEAP3, STIM2, STK11IP, STK40, STMN1, STMN2, STRIP2, STX16, STX5, STXBP2, SUCLG2, SUCNR1, SUCO, SULT1A3, SULT1A4, SULT1C2, SUMO3, SUN1, SUPT20H, SURF1, SVEP1, SVIL,
SYCP2, SYMPK, SYNCRIP, SYNE1, SYNPO, SYTL2, TAB2, TAB3, TAF10, TAF1A, TAFA1, TBC1D10A, TBC1D16, TBC1D17, TBC1D7, TBCD, TBX3, TBX6, TCEA1, TCTN1, TDO2, TEF, TFAP2C, TFB1M, TFDP2,
TFEB, TFF1, TGFA, TGFBI, TGM2, THRA, THRB, THSD4, TIGD5, TIMM8A, TIMM8B, TIMP3, TINAG, TINAGL1, TKFC, TKT, TLE1, TLR4, TM4SF18, TMED3, TMEM106A, TMEM11, TMEM116, TMEM154, TMEM161A,
TMEM163, TMEM174, TMEM175, TMEM198, TMEM207, TMEM216, TMEM256, TMEM35B, TMEM38B, TMEM39A, TMEM51, TMEM52B, TMEM53, TMEM63A, TMEM9, TMSB10, TMTC1, TMUB1, TMX2, TNFRSF11B, TNFRSF9, TNNI1, TNRC6A, TNS2, TNS3,
TOM1L1, TOMM34, TOR1A, TOR1B, TOR3A, TP53, TPD52L2, TPM3, TPMT, TPRG1, TRADD, TRAF2, TRAF3IP2, TRAK1, TRAM1, TREH, TRIB1, TRIM16, TRIM34, TRIM45, TRIM46, TRIM6, TRIO, TRIP6, TRIT1,
TRMT2A, TRPC4, TRPM6, TRPV4, TRPV6, TSC22D1, TSEN34, TSHZ1, TSNARE1, TSPAN13, TSPAN15, TSPAN17, TSPAN2, TST, TTC19, TTPA, TUBB6, TUBD1, TUBG2, TUBGCP6, TUFM, TUFT1, TVP23B, TWF2, TXNDC12,
TXNDC15, TXNDC9, TXNRD1, TYK2, UBAP1, UBASH3B, UBE2M, UBL5, UBOX5, UBR4, UBTD2, UCK1, UCKL1, UFL1, UFM1, UGT1A10, UGT1A9, UGT2B15, UGT2B7, UGT3A1, UMOD, UNC13B, UNC93B1, UPP2, UQCRFS1,
USB1, USE1, USF1, USH1C, USP21, USP34, USP46, USP5, USP51, UXT, VAMP3, VAV2, VEGFA, VEPH1, VIL1, VIPAS39, VKORC1, VKORC1L1, VMP1, VNN2, VPS16, VPS4A, VPS72, VTI1B, VTN,
WAC, WARS2, WDFY3, WDR1, WDR24, WDR59, WDR72, WDR77, WDR81, WDR83, WFDC1, WNK4, WNT3A, WNT4, WNT5A, WNT7A, WNT7B, WRAP53, WWC2, XPNPEP2, XRCC6, XRN1, XXYLT1, XYLB, YBX3,
YIPF5, YIPF6, ZBTB20, ZBTB45, ZC3H11A, ZC3HAV1, ZC3HC1, ZCCHC17, ZCCHC4, ZCCHC7, ZDHHC12, ZDHHC9, ZFAND3, ZFAND6, ZFHX4, ZFP41, ZFYVE1, ZHX1, ZHX2, ZMIZ2, ZMYND10, ZNF146, ZNF148, ZNF213, ZNF215,
ZNF219, ZNF236, ZNF326, ZNF335, ZNF343, ZNF350, ZNF354C, ZNF365, ZNF385D, ZNF394, ZNF396, ZNF438, ZNF467, ZNF485, ZNF493, ZNF574, ZNF581, ZNF618, ZNF639, ZNF641, ZNF668, ZNF696, ZNF841, ZNG1A, ZNHIT3,
ZNHIT6, ZSCAN32, ZYX
